Organism: Gallus gallus
Source: Gene Ontology annotations
Aspect: biological process
Evidence codes: IEA electronic annotation

Genes annotated directly (3):
- ERCC3 (ERCC excision repair 3, TFIIH core complex helicase subunit): involved in, IEA
- RHBDF2 (rhomboid 5 homolog 2): involved in, IEA
- USH2A (usherin): involved in, IEA

Further genes annotated to more specific terms (12):
- CLRN2 (clarin 2)
- GATA3 (GATA binding protein 3)
- GRXCR1 (glutaredoxin and cysteine rich domain containing 1)
- JAG1 (jagged canonical Notch ligand 1)
- JAG2 (jagged canonical Notch ligand 2)
- KCNQ1 (potassium voltage-gated channel subfamily Q member 1)
- MYO3B (myosin IIIB)
- MYO6 (myosin VI)
- PAFAH1B1 (platelet activating factor acetylhydrolase 1b regulatory subunit 1)
- PDZD7 (PDZ domain containing 7)
- TMEM132E (transmembrane protein 132E)
- WHRN (whirlin)

GO term: hair cell differentiation
The process in which a relatively unspecialized cell acquires specialized features of a hair cell.
Identifier: GO:0035315
Parent terms: is a epidermal cell differentiation; is a neuron differentiation
Child terms with annotated genes: inner ear auditory receptor cell differentiation (10); neuromast hair cell differentiation (1); vestibular receptor cell differentiation (1)
